Organism: Homo sapiens
Source: miEAA, miRTarBase mature

microRNAs (6):
hsa-let-7b-5p, hsa-let-7c-5p, hsa-miR-1229-3p, hsa-miR-26b-5p, hsa-miR-331-5p, hsa-miR-92a-3p

microRNA set: SAFB
